Compound: ML089 Analog
Species: Homo sapiens
Database: Probes & Drugs

Targets (5):
- G6PD (glucose-6-phosphate dehydrogenase): biochemical pActivity 4.89
- MPI (mannose phosphate isomerase): biochemical pActivity 5.32
- PHOSPHO1 (phosphoethanolamine/phosphocholine phosphatase 1): biochemical pActivity 5.28
- PMM2 (phosphomannomutase 2): biochemical pActivity 4.22
- TB10.70.5800: biochemical pActivity 5.72
